# Golgi stack

Organism: Sus scrofa
Source: Gene Ontology annotations
Aspect: cellular component
Evidence codes: IBA biological aspect of ancestor; IEA electronic annotation

The set of thin, flattened membrane-bounded compartments, called cisternae, that form the central portion of the Golgi complex. The stack usually comprises cis, medial, and trans cisternae; the cis- and trans-Golgi networks are not considered part of the stack.

Genes annotated directly: located in, IEA (20):
MGAT2, SULF1, BET1L, MBTPS1, RASIP1, PLK3, CLN3, VCPIP1, DNMBP, RAB27B, ZFYVE1, LYPLA2, ARAP1, GALNT2, NSFL1C, SULF2, TMBIM4, TRAPPC4, LPCAT2, COG2

Genes annotated directly: is active in, IBA | located in, IEA (4):
- MGAT4D (MGAT4 family member D)
- MARCHF9 (membrane associated ring-CH-type finger 9)
- MARCHF4 (membrane associated ring-CH-type finger 4)
- AKAP9 (A-kinase anchoring protein 9)

Genes annotated directly: is active in, IBA (5):
MGAT4B, GOLGA7, USO1, MGAT4A, NSF

Further genes annotated to more specific terms (68):
- PSENEN (presenilin enhancer, gamma-secretase subunit)
- INPP5E (inositol polyphosphate-5-phosphatase E)
- ST6GAL2 (ST6 beta-galactoside alpha-2,6-sialyltransferase 2)
- FUT4 (fucosyltransferase 4)
- B4GALT3 (beta-1,4-galactosyltransferase 3)
- GOLGA2 (golgin A2)
- LYSET (lysosomal enzyme trafficking factor)
- SORT1 (sortilin 1)
- MOB4 (MOB family member 4, phocein)
- A0A287AN73
- ST3GAL1 (ST3 beta-galactoside alpha-2,3-sialyltransferase 1)
- CHSY1 (chondroitin sulfate synthase 1)
- FUT1 (fucosyltransferase 1 (H blood group))
- B4GALT6 (beta-1,4-galactosyltransferase 6)
- GOLGA5 (golgin A5)
- GALNT1 (polypeptide N-acetylgalactosaminyltransferase 1)
- B4GALT7 (beta-1,4-galactosyltransferase 7)
- SCFD1 (sec1 family domain containing 1)
- FUT2 (fucosyltransferase 2)
- UXS1 (UDP-glucuronate decarboxylase 1)
- B4GALT5 (beta-1,4-galactosyltransferase 5)
- SAR1B (secretion associated Ras related GTPase 1B)
- FUT9 (fucosyltransferase 9)
- GALNT13 (polypeptide N-acetylgalactosaminyltransferase 13)
- ST3GAL4 (ST3 beta-galactoside alpha-2,3-sialyltransferase 4)
- TMEM115 (transmembrane protein 115)
- CHSY3 (chondroitin sulfate synthase 3)
- LOC100513844 (3-galactosyl-N-acetylglucosaminide 4-alpha-L-fucosyltransferase FUT3)
- B4GALNT4 (beta-1,4-N-acetyl-galactosaminyltransferase 4)
- YIPF6 (Yip1 domain family member 6)
- GAL3ST2 (galactose-3-O-sulfotransferase 2)
- LOC100525311 (Golgi phosphoprotein 3)
- LOC100517735
- B4GALNT3 (beta-1,4-N-acetyl-galactosaminyltransferase 3)
- GPHRA (golgi pH regulator A)
- B4GALT2 (beta-1,4-galactosyltransferase 2)
- SLC30A5 (solute carrier family 30 member 5)
- NECAB3 (N-terminal EF-hand calcium binding protein 3)
- HID1 (HID1 domain containing)
- LOC397380 (beta-1,4-galactosyltransferase 4)
- GOLPH3L (golgi phosphoprotein 3 like)
- CSGALNACT2 (chondroitin sulfate N-acetylgalactosaminyltransferase 2)
- ATP2C1 (ATPase secretory pathway Ca2+ transporting 1)
- GCNT1 (glucosaminyl (N-acetyl) transferase 1)
- B3GALT6 (beta-1,3-galactosyltransferase 6)
- ST6GAL1 (ST6 beta-galactoside alpha-2,6-sialyltransferase 1)
- STX16 (syntaxin 16)
- SGMS1 (sphingomyelin synthase 1)
- HACE1 (HECT domain and ankyrin repeat containing E3 ubiquitin protein ligase 1)
- FUT7 (fucosyltransferase 7)
- GGTA1 (glycoprotein alpha-galactosyltransferase 1)
- TMEM87B (transmembrane protein 87B)
- RAB30 (RAB30, member RAS oncogene family)
- SAR1A (secretion associated Ras related GTPase 1A)
- RAB21 (RAB21, member RAS oncogene family)
- CHPF2 (chondroitin polymerizing factor 2)
- B4GALT1 (beta-1,4-galactosyltransferase 1)
- RAB34 (RAB34, member RAS oncogene family)
- NSG1 (neuronal vesicle trafficking associated 1)
- GAL3ST3 (galactose-3-O-sulfotransferase 3)
- FUT8 (fucosyltransferase 8)
- GAL3ST4 (galactose-3-O-sulfotransferase 4)
- GOSR1 (golgi SNAP receptor complex member 1)
- CHPF (chondroitin polymerizing factor)
- GOLT1A (golgi transport 1A)
- FUT2B (fucosyltransferase 2B)
- CSGALNACT1 (chondroitin sulfate N-acetylgalactosaminyltransferase 1)
- ST3GAL2 (ST3 beta-galactoside alpha-2,3-sialyltransferase 2)

Identifier: GO:0005795
Synonyms: Golgi cisternae
Parent terms: is a Golgi apparatus subcompartment
Child terms with annotated genes: Golgi cisterna (69)
